SREBP signaling pathway
Bos taurus, Gene Ontology annotations

The series of molecular signals from the endoplasmic reticulum to the nucleus generated as a consequence of decreased levels of one or more sterols (and in some yeast, changes in oxygen levels) and which proceeds through activation of a sterol response element binding transcription factor (SREBP) to result in up-regulation of target gene transcription.

Identifier: GO:0032933
Synonyms: endoplasmic reticulum to nucleus sterol response pathway; endoplasmic reticulum-nuclear sterol response pathway; ER to nucleus sterol response pathway; ER-nuclear sterol response pathway; positive regulation of sterol regulatory element binding protein target gene transcription; positive regulation of sterol regulatory element binding protein target gene transcription involved in sterol depletion response
Parent terms: is a ER-nucleus signaling pathway; is a cellular response to sterol depletion
Aspect: biological process
Evidence codes: IBA biological aspect of ancestor; IEA electronic annotation; ISS sequence or structural similarity

Genes annotated directly (8):
- ARHGEF10L (Rho guanine nucleotide exchange factor 10 like): involved in, IBA; IEA
- ERLIN1 (ER lipid raft associated 1): involved in, IBA; IEA
- ERLIN2 (ER lipid raft associated 2): involved in, IEA; IBA
- INSIG1 (insulin induced gene 1): involved in, IEA; IBA
- INSIG2 (insulin induced gene 2): involved in, IBA
- SCAP (SREBF chaperone): involved in, IEA; ISS; IBA
- SREBF1 (sterol regulatory element binding transcription factor 1): involved in, IEA
- SREBF2 (sterol regulatory element binding transcription factor 2): involved in, IEA
